# hypochromic anemia

Organism: Saccharomyces cerevisiae S288C
Source: Alliance of Genome Resources disease annotations
Evidence codes: IEA electronic annotation

An anemia that is characterized by a decrease in the ratio of the weight of hemoglobin to the volume of the erythrocyte. As a result, the red cells have an area of central pallor which is increased in size. The leading cause is iron deficiency.

Associated genes (3):
- SMF3 (putative divalent metal ion transporter SMF3): implicated via orthology, IEA based on SLC11A2 (Hsa), Slc11a2 (Rno)
- SMF1 (divalent metal ion transporter SMF1): implicated via orthology, IEA based on SLC11A2 (Hsa), Slc11a2 (Rno)
- SMF2 (divalent metal ion transporter SMF2): implicated via orthology, IEA based on SLC11A2 (Hsa), Slc11a2 (Rno)

Further genes annotated to more specific terms (7):
- BOR1 (Bor1p)
- CCC2 (Cu(2+)-transporting P-type ATPase CCC2)
- ESA1 (NuA4 histone acetyltransferase complex catalytic subunit ESA1)
- GLR1 (glutathione-disulfide reductase GLR1)
- HEM1 (5-aminolevulinate synthase)
- TRE2 (putative zinc metalloprotease)
- VPS70 (putative zinc metalloprotease)

Identifier: DOID:11759
Synonyms: chloroses; chlorosis; hypochromic anemias
Parent terms: is a anemia
Child terms with annotated genes: hypochromic microcytic anemia (10)
